# Fibril

Organism: Homo sapiens
Source: Enrichr library Jensen COMPARTMENTS
Set type: proteins located in a subcellular compartment
Resource: http://compartments.jensenlab.org/

Genes (13):
ODAM MFAP4 SNCA LTBP1 FBN1 THSD4 MFAP1 FBN2 MFAP2 ADAMTS10 ADAMTSL5 MFAP5 MUC5AC
